Transcription factor: ATF7 (activating transcription factor 7)
Species: Homo sapiens
Database: ChEA3 tissue library, colon
Content: genes co-expressed with the factor in samples of this tissue

Co-expressed genes (300):
R3HDM2 CTTNBP2NL AC108938.5 RP11-384K6.6 CDYL2 CHSY3 AKR1C7P AC027682.1 ACR AC023908.1 PCBP2 FBXW8 TP53TG3D PRICKLE1 GFOD3P ULK4P2 ZFP92 BMS1P12 ZNF883 TMED11P SPDYE5 PDPR ZCCHC18 ZNF137P RAI2
GOLGA8M GBGT1 KLF17P2 ZNF550 SMAD1 RP11-266K4.1 RP11-1223D19.1 SPDYE1 ZNF512 ST3GAL1P1 INCA1 YTHDF3 SERTM2 ACKR5 ZSWIM8 RP11-343C2.9 ERLEC1P1 CSPG4P13 OR8T1P BP-2171C21.2 VPS11 NIPA2P1 AC093724.2 ENPP7P2 SNX18P26
KIAA1549L KRTAP5-2 UHRF2P1 AC243587.1 HMGN2P5 PFN1P6 RP11-23J9.7 CD99P1 NUP210P3 RPSAP41 SPDYE18 CCPG1 ULK4P1 ZNF404 ATP10D GABARAPL3 RIPOR1 RP11-106M3.2 AC016582.2 CLDN34 RP11-403F21.4 NLRP3P1 AC009120.3 SPDYE6 RP11-822E23.6
RP11-1221G12.2 PDZK1P1 GABARAPL1 RP11-262H14.11 RP4-777O23.3 RPL23AP1 MGAM2 AC092835.2 RP11-64D22.5 DLGAP4 AC131097.4 DEFB109B AGAP9 RP3-465N24.5 OR2A1 DEFB109D RP11-403I13.9 RP3-511B24.5 RP11-248C1.3 RP11-303G3.6 RP13-210D15.4 GPR79P CTXN2 RP11-382B18.5 RP11-885B4.2
TRGV1 OR52H2P RP11-848G14.2 RP11-369J21.13 IFITM4P PRSS51 NBPF5P HMGN2P35 RP11-15B24.3 CTD-2313N18.7 RP11-403I13.4 PPP1R2P1 DEFB131A PARP4P3 GIMD1 RP11-690I21.3 HMGN2P47 RP11-119D9.4 RP11-74M13.5 MOXD2P AC213203.1 OR5BK1P RP11-481L19.3 UBE2Q2P11 RP11-157L3.6
CTD-2207L17.1 GLUD1P6 AC007283.4 CTC-295J13.3 AC010642.2 RP1-172N19.1 RP11-481L19.2 ENPP7P3 CAPN3 ANTXRLP1 RAB28P5 PFN1P3 AP005242.1 RP13-210D15.9 RP11-84A14.6 PGBD4P3 AC007875.2 AC025263.3 RP11-17M15.2 OR5AH1P DEFB109A DASS-23B5.1 PZP2P ENPP7P7 HMGN2P38
PFN1P4 MED28P7 AC144568.4 AC007228.8 C5orf67 OR52V1P ZNF839P1 RP11-204M4.2 ULK4P3 AC055876.1 CYP4A26P ENPP7P4 HSFY2 ETDB RP11-402G3.5 AC004381.8 HMGB1P35 TRIM26BP GRIFIN SULT1A3 ACOT6 AC090958.5 RRN3P2 RP11-433C9.3 AP002884.2
SPINK7 RP11-508N22.9 ERMAP AC114737.3 RP11-12A20.11 CDRT15 CH17-478G19.2 CSPG4P5 RP11-403P17.5 XX-FW81066F1.2 SELENON KRT89P RP11-141C7.5 CEACAM20 AC130709.1 CTC-459F4.6 RFPL1 U82670.9 UOX CLCN6 FAM25G RP11-214K3.25 RP4-614O4.11 PTP4A1P6 KIF28P
RAB40A FAM238A PDXDC2P RP11-458D21.5 ATE1OSP HMGN2P27 BBOF1 PFN1P10 RP11-404P21.9 TRIM17 RP11-741G21.1 RPS21P4 AF011889.5 AC005779.2 HCG22 CYP4F24P TPBGL CCDC179 RP11-343C2.7 RP11-274B21.2 SLC6A21P AC073135.8 CICP6 RIMS1 NUS1P2
RAB40AL PPP1R2P2 RP11-100G15.10 FAM25BP RP11-727A23.8 SMIM35 CTC-250P20.2 CR848007.2 RPL23AP34 FAM25A MRPL35P3 RP11-551L14.8 ABCB1 KCNK4 RP11-23J9.6 PDPK2P RP11-474N8.9 FAM86HP ANKRD18CP ARL2BP KRT73 NPPA RP11-192I24.1 HNRNPA1P62 EIF4ENIF1
RP11-98L12.2 AC073464.7 RPL13P6 RP11-113C12.4 MRPS6P2 RP11-392E22.5 RP11-586K12.13 SIGLEC22P TRIL AC018804.6 NKX2-2 ZNF705A PFN1P8 RP11-495P10.10 UBE2L2 RP5-937E21.8 PLGLA RP11-231C14.6 TTC36 RP11-50E11.2 PTCHD3P1 BMS1P2 RP11-69H7.2 RP11-100G15.12 SEC16B
RNF126P1 GLUD1P2 RP11-697N18.3 PRDM2 FOXN3 CSNK1A1P1 RP11-58C22.1 ENPP7P1 NBPF8 NBPF15 MT1CP STRIP1 SPTLC1P1 CPLX3 FAM27D1 OR14A2 RP11-440I14.4 AC010547.9 RP11-295P9.13 BMS1P4 RP11-894J14.5 BMS1P7 CALR4P LINC03124 TDH
